GO term: positive regulation of stem cell proliferation
Species: Gallus gallus
Database: Gene Ontology annotations
Description: Any process that activates or increases the frequency, rate or extent of stem cell proliferation.
Identifier: GO:2000648
Parent terms: is a positive regulation of cell population proliferation; is a regulation of stem cell proliferation
Regulates: positively regulates stem cell proliferation
Child terms with annotated genes: positive regulation of hematopoietic stem cell proliferation (2); positive regulation of mesenchymal stem cell proliferation (2)
Aspect: biological process
Evidence codes: IEA electronic annotation

Genes annotated directly: involved in, IEA (7):
EPCAM GJA1 HNRNPU KDM1A PTPRC SOX11 TERT

Further genes annotated to more specific terms (4):
FERMT2, KAT7, THPO, VEGFC
